Kinase: ERN1 (endoplasmic reticulum to nucleus signaling 1)
Organism: Homo sapiens
Source: KEA3, PhosphoSitePlus 2021 library
Content: substrates from PhosphoSitePlus

Substrates (1):
- ERN1 (endoplasmic reticulum to nucleus signaling 1)
